Disease: Anaplasia
Species: Rattus norvegicus
Database: Rat Genome Database disease ontology annotations
Description: Loss of structural differentiation and useful function of neoplastic cells.
Identifier: DOID:9002141
Synonyms: Anaplasias
Parent terms: is a Neoplastic Processes
Evidence codes: ISO sequence orthology

Genes annotated directly (2):
- Ca9 (carbonic anhydrase 9): ISO from CTD PMID:19808899
- Hif1a (hypoxia inducible factor 1 subunit alpha): ISO from CTD PMID:19808899
